Neuroendocrine CL0000165
Homo sapiens, Enrichr library Azimuth Cell Types 2021

Set type: marker genes of a cell type
Resource: https://azimuth.hubmapconsortium.org/

Genes (10):
BEX1, CHGA, CPE, EGR1, NENF, PCSK1N, PRDX2, SCGN, SEC11C, TENT5A
